Curated Gene Ontology annotations of one organism
Evidence codes: EXP inferred from experiment; IDA direct assay

extracellular region (cellular component, GO:0005576)
- P84631 (Beta-mammal toxin Tpa2): located in, EXP PMID:16309982
- C0HLZ0 (Toxin Tppa1): located in, IDA PMID:35024608
- P0DL23 (Putative beta-neurotoxin): located in, EXP PMID:31982434
- P0DW31 (Toxin TpF21-Cocle): located in, EXP PMID:29196122
- P84630 (Potassium channel toxin alpha-KTx 13.3): located in, EXP PMID:16309982
- C0HLZ1 (Toxin Tppa2): located in, EXP PMID:29196122; located in, IDA PMID:35024608

Organism: Tityus pachyurus
